Organism: Homo sapiens
Source: GenCC gene-disease validity submissions

Genes (1):
- ALAS2 (5'-aminolevulinate synthase 2): definitive (x-linked, ClinGen) PMID:457661 PMID:10562540; strong (x-linked, Genomics England PanelApp); strong (x-linked, Labcorp Genetics (formerly Invitae)) PMID:18760763 PMID:23263862; supportive (x-linked, Orphanet) PMID:23409301; 1 more

Disease: X-linked erythropoietic protoporphyria
Identifier: MONDO:0010420
